Organism: Mus musculus
Source: DoRothEA, low-confidence levels D and E
Confidence scale: A (highest, curated) to E (lowest, predicted from motifs or co-expression)

Confidence E, positive mode of regulation (624):
Dpep3, Strn4, Evi5, Tle3, Osgin1, Nelfa, Ceacam2, Mx1, Mettl9, Tox2, Entpd5, Calcoco2, Ttll12, Tgfa, Mfhas1, Cntn4, Cripto, Ifna16, Ccdc124, B4galnt2, Eif2ak4, Cables2, Ifi35, Epha1, Stxbp2,
Arhgef38, Rbm17, Tcl1b4, Tcl1b2, Rasa4, Nek1, Slc22a23, Ifna6, Arhgap21, Ints6l, Tcf20, Dock5, Palm, Epdr1, Mx2, Atp5mf, Dzip3, Krtap9-5, Klk1b27, Nectin4, Hsbp1l1, Daam2, Etv4, Ivns1abp, Ikzf2,
Ceacam1, Zbtb48, Glipr2, Scn5a, Tulp4, Map2k7, Duox1, Klk1b26, Klk1b21, Camp, Insl5, Tsen54, Git2, Tgm2, Ccdc50, Ppara, Rasgrp3, Patj, Galnt3, Erg, Cdh20, Odf1, Brd7, Cd79b, Map3k9,
Cdv3, Rp1, Rps6kb2, Zc3h8, Slc22a21, Vdac1, Klk1b16, Aldoc, Rassf5, Elf3, Iws1, Cobll1, Slc5a9, Sult3a1, Wnt5b, BC034090, Slc39a3, Lig1, Smco1, Chka, Snrnp35, Scyl1, Gpr55, Tle2, Slc23a2,
Larp4b, Epha10, Cyp3a57, Klk1b1, Smarcd3, Arhgap39, Fbf1, Casp12, Tfap2c, Trps1, N4bp1, Zkscan1, Ido2, BC051142, Spdye4a, Atp6v0d1, Slc24a4, Phex, Usp43, Set, Itgax, Psd4, Pag1, Camkk2, Slc46a3,
Tcl1b3, Cd53, Garin5b, Clps, Tcl1b5, Fhdc1, Cfc1, Rsu1, Hook2, Trmt11, Washc2, Piezo2, Npas4, Far2, Ifnab, Fbln5, Ppp1ca, Rufy1, Srpk3, Fam107b, Arpc3, Chd7, Ptpre, Slc9a3, Fcrl6,
Rnpep, Ephx2, Ccdc171, Ooep, Gramd1c, Ppp1r13l, Sox6, Or8h8, Pabpc1l, Dapk3, Ryr1, Cc2d1a, Cyp3a41a, Sdf4, Adpgk, Faah, Hsd11b2, Dnph1, Tubg2, Cyp3a16, Nfasc, Ceacam10, Ncor1, Itgb1, Abi3bp,
Neil1, Card14, Dapk2, Cyp4b1, Rrp9, Atxn3, St3gal6, Galnt7, Ifna11, Slc51a, Cybb, Pde4d, Or8h7, Ifna7, Polr2c, Mtmr3, Ccdc78, Frem2, Atg4b, Hoxb6, Fbxl17, Wdr37, Pi16, Erbb3, Pkd1l2,
Steap2, Klk1b5, Ceacam9, Llgl2, Tcl1b1, Ralgps1, Wdfy2, Setd6, Afdn, Kdm3b, Edn3, Cox6b2, Ccdc17, Bst2, Ifna13, Kcnj14, Myo6, Ppp1r13b, Tmem102, Nucb2, C1rl, Klk1b24, Cpb1, Epb41l4b, Espn,
F11r, Clcn5, Grtp1, Hcn3, Polr2j, Tcf23, Zkscan8, Ripk3, Il10, Exoc3l, Ddr1, Emg1, Pes1, Tnfrsf25, Adgrv1, Krtap5-2, Pdk3, Klk1b11, Scnn1a, Add3, Spef1, Atp2c2, Or8h10, Limk2, Mb,
Pla2g15, Ezh2, Rtn1, Rmi2, Rorc, Ap1g1, Aifm2, Ptgir, Pdss1, Kif2c, Ptprr, Fcer2a, Naa40, Clmn, Sult3a2, Asap3, Slc26a6, Nipal3, Litaf, Sema4d, Bnc2, Slc38a9, Gab2, Krtap10-4, Cyp3a44,
Misp3, Xcl1, Cyp3a25, Ccdc120, Rabl6, Eif4enif1, Klrd1, Acsf2, Mark2, Cyp3a59, Ndrg2, Nedd4l, Ppip5k1, Bcl11b, Hoxc6, Cep85, Zbtb43, Erbb2, Pus1, Zbtb5, Hars1, Fiz1, Spaca5, Osbpl2, Klk1b4,
Coro2a, Hpd, Wfikkn2, Dcst1, Arrdc1, Ccnjl, Ceacam15, Stk40, Rraga, Tgfbi, Dpf3, Cdh23, Spdye4b, Prom2, Rrp1b, Mbd3l1, Ifna2, Vangl2, Gosr1, Arhgef5, Casp7, Trip11, Hip1r, Dcc, Tmem41b,
Bdh1, Klk1b8, Ush1c, 2700049A03Rik, Tmc4, Klk1, Duoxa2, Dpep2, Msmo1, Myrf, Slc1a6, Hcn1, Astn2, Arhgef16, Lpo, Btla, Rps6ka1, Hinfp, Arhgap17, Lrrc20, Dgkd, Ccdc93, Or13c9, Klk1b9, Zfp957,
Uqcrh, Jak3, Cramp1, Spdya, Cnnm4, Cyp3a11, Zyg11a, Zfp423, Klhl40, Gipc2, Syn3, Rnf44, Map3k1, Ndufs2, Abca5, Sbf2, Prss22, Myo5b, Cyp3a41b, Strc, Brk1, Dse, Lrrfip2, Arhgap32, S100a5,
Ttll4, Mak, Prune2, Casp14, Sec11a, Zfp598, Itfg2, Msi1, Scgb3a2, Camta1, Btn2a2, Inpp5j, Gtf2f1, Ripk4, Stk11, Daglb, Clu, Sae1, Tbata, Cyp3a13, Hook1, Fhip1a, Cyth1, Klk1b22, Ifna14,
Ydjc, Mpi, Mink1, Pgm1, Mrps25, Or8h9, Ccdc88c, Sec61a2, Rnf39, Ndfip2, Jak1, Noxa1, B4galnt3, Ubxn2a, Uba1, Mitf, Ifna15, Atp10b, Tas2r144, Atg4d, Tmem63c, Gk, Slc4a11, Fmnl2, Gpr35,
Dpp4, Rapgefl1, Insyn2a, C6, Gan, Krtap10-10, Tulp3, Ap1g2, Dmkn, Pou5f1, Ppp1r36, Slc17a3, Rnf43, Itsn1, Mapkbp1, Rttn, Gcnt2, Traf4, Sulf1, Smc1b, Arap3, Npas1, Crym, Arhgap8, Nlrc3,
Ttc16, Gtf2ird1, Cyp7a1, Grb7, Rap1gap, Mefv, Htr2a, Cntrob, Nfib, Fgfr3, Etv1, Slc17a4, Baiap2l1, Grhl2, Nmt2, Hdac4, Hhla1, Abcg1, Mroh1, Hypk, Pcp2, Il31, Micos10, Iqck, Lrrc1,
Cd70, Cluh, Crlf3, Wdr55, Ccr5, Nmnat3, Ifna1, Plcb4, Rimklb, Tjp3, Niban3, Nlrp12, Xrcc2, Mocos, Ifna12, Kcnip4, Wdr59, Zbtb18, Pik3c3, Grin2d, Etl4, Dcaf8, Zc3h12d, Gpr137, Mpzl3,
Pkdrej, Plekhh1, Map1lc3b, Tmem63b, Rhov, Pde7a, Pard6b, Epb41l5, Pkmyt1, Cxadr, Klk13, Sack1f, Stradb, Phldb3, Hoxc5, Zscan2, Eps8l2, Ifna4, D2hgdh, Adamtsl2, Rad23b, Tmc1, Samd10, Kcnk13, Marveld3,
Grin3a, Rhoa, Ccdc18, Elof1, Dnah1, Dhfr, Farsa, Ube3d, Ramac, Tbx15, Srgap2, Mapk10, Zfyve1, Tnni3k, Cfap61, BC025920, Smpd4, Esrrb, Fank1, Ifna9, Nsd2, Anxa6, Rpn1, Plekha7, Sec24d,
Nudc, Bcl11a, Sult5a1, Slc25a14, Aldh1a3, Nsun5, Lmtk3, Acadl, Igsf3, Slc22a5, Klf5, Klk1b3, Gng4, Fancl, Fkbp15, Txnl1, Vil1, Phactr4, Gas7, Clec4g, Cmtm4, Cnksr1, Mrap2, Map3k4, Exph5,
Ccr4, Rab11fip4, Unc119b, Borcs7, Krt73, Rsf1, Zfyve27, Rab17, Slc5a1, Tipin, Ptcd1, Rasef, Rsad1, Ifna5, Als2cl, Tmem170, Cgn, Npffr2, Bmal1, Reps1, Rtkn, Esrra, Ccdc178, Hoxc4, Tmprss13,
Plxnb3, Npepl1, Cenpc1, Plxnb1, 6430548M08Rik, Cyp46a1, Miga2, Tsr2, Mdm4, Med23, Galnt17, Catsperb, Thap3, Sh3d19, Nos1ap, Ablim1, Arhgef18, Cpne1, Mthfr, Ugt2a3, Greb1, Ilk, Liph, Nfrkb

Transcription factor: Nr6a1 (nuclear receptor subfamily 6, group A, member 1)
